Dyschromatosis universalis hereditaria
Homo sapiens, Enrichr library Rare Diseases AutoRIF ARCHS4 Predictions

Set type: genes associated with a disease
Resource: https://amp.pharm.mssm.edu/geneshot/

Genes (200):
TYR, CEP170B, GNB1, SBF1, LRP1, NEURL4, WDR81, MFSD12, TANC1, UPF1, CLTC, CLPTM1, ANXA5, CAPNS1, AKT1, MTCL2, BLTP2, PRR12, DYNC1H1, GIT1, CHD3, MYO5A, FAM168A, CRTAP, EXOC3,
ADD1, PIK3R2, PLOD3, TNRC18, PLEKHM2, CIC, KIRREL1, CHPF, SORT1, NACC2, SLC24A5, MEGF8, ISY1-RAB43, FAM168B, LAMC1, TOM1L2, PIP5K1C, APP, ATN1, MAP4, CTNNB1, SELENON, GANAB, SLC45A2, GPC1,
CTNNA1, CLCN7, ITPRID2, ARHGEF11, NIBAN2, CENPB, PLCG1, PTPA, ERF, SLC39A7, SLC4A2, BCL9L, BCAR1, GTF3C1, DNAJC5, ATP1A1, SPTBN1, NFE2L1, TTYH3, ZSWIM8, DYNLL2, SMG5, HNRNPUL2, BACE2, MPRIP,
SCAF1, ATRN, SPTAN1, TMEM63B, LSS, RRBP1, EIF4G1, NDST1, SGSM2, TFAP2A, CDC50A, CNOT12, MMP17, TRIO, CSPG4, DCT, DAG1, NCOR2, SLC12A4, OCA2, CDC42BPB, SREBF2, SNX33, TRAF7, AGAP3,
CDK2, ZC3H7B, PRRC2A, P4HB, VAT1, INTS1, ANAPC2, FBXL19, ATXN7L3, PACSIN2, GIPC1, PRKCSH, NOP9, HDLBP, ABL1, CYTH3, TIMP2, RPS6KA2, RAD23B, MOGS, ARHGAP35, HMGXB3, MINK1, GPR143, INPPL1,
RAB5B, ARFGAP1, AP3D1, RARG, PTPN11, SKI, DVL3, FMN1, NOMO2, ACAP3, MLANA, BCL2L2, PTTG1IP, SEPTIN9, ST3GAL4, TMEM184B, PLXNB2, CABLES1, HMG20B, TBC1D16, ITPKB, SOX10, MYH9, EXOC7, GSK3A,
PLXNA1, UBE2Z, SEC16A, TAOK2, TEKTIP1, SUPT6H, NUMA1, MITF, RAI1, ANKRD52, KLC2, RALGAPB, SCRIB, NPLOC4, MTSS2, PCNX3, ACTN4, BAG6, LAMB2, SH3PXD2A, ZDHHC5, PTPN23, ARHGEF17, SH3PXD2B, TBC1D9B,
DAB2IP, CD81, ARF3, CTNND1, TNPO2, DNAJB2, MYO1C, LZTS2, GPR107, BTBD2, SEC61A1, PTPRU, PIEZO1, PPP1R9B, NOMO1, KDM5C, NACC1, APH1A, GNB2, MGAT4B, MLLT1, AFF4, FKBP10, PRRC2B, PMEL
